Phenotype: thymus atrophy
Species: Mus musculus
Database: Mouse Genome Informatics, Mammalian Phenotype annotations of single-gene genotypes
Description: acquired diminution of the size of the thymus associated with wasting as from death and reabsorption of cells, diminished cellular proliferation, decreased cellular volume, pressure, ischemia, malnutrition, reduced function or malfunction, or hormonal changes
Identifier: MP:0003644
Synonyms: atrophic thymus; atrophied thymus; thymic atrophy
Parent terms: is a small thymus
Child terms with annotated genes: thymus cortex atrophy (7); thymus medulla atrophy (1)

Genes whose perturbation gives this phenotype (53):
- Abl1 (Abl proto-oncogene 1, non-receptor tyrosine kinase): Abl1<tm1Mlg>/Abl1<tm1Mlg> PMID:2065352; Abl1<tm2.2Goff>/Abl1<tm2.2Goff> PMID:20980600
- Aire (autoimmune regulator): Aire<tm1Pltn>/Aire<tm1Pltn> PMID:11854172
- Apex2 (apurinic/apyrimidinic endonuclease 2): Apex2<tm1Yun>/Y PMID:15319281
- awg (abnormal wobbly gait): awg<Tg(GBts1env)832Pkw>/awg<Tg(GBts1env)832Pkw>
- Bcl2 (B cell leukemia/lymphoma 2): Bcl2<tm1Tsu>/Bcl2<tm1Tsu> PMID:7812968
- Braf (B-Raf proto-oncogene, serine/threonine kinase): Braf<tm1Bbd>/Braf<+> PMID:21383153
- Cacna1a (calcium channel, voltage-dependent, P/Q type, alpha 1A subunit): Cacna1a<tg-6J>/Cacna1a<tg-6J>
- Cd2ap (CD2-associated protein): Cd2ap<tm1Shaw>/Cd2ap<tm1Shaw> PMID:10514378
- Cdk6 (cyclin dependent kinase 6): Cdk6<tm1Phin>/Cdk6<tm1Phin> PMID:19155308
- Ctsd (cathepsin D): Ctsd<m1J>/Ctsd<m1J>
- Ctsl (cathepsin L): Ctsl<nkt>/Ctsl<nkt> PMID:10199917
- Cycs (cytochrome c, somatic): Cycs<tm1Mak>/Cycs<tm1Mak> PMID:15907471
- Dab1 (disabled 1): Dab1<scm-4J>/Dab1<scm-4J>
- Dhrs7b (dehydrogenase/reductase 7B): Dhrs7b<Gt(OST255410)Lex>/Dhrs7b<Gt(OST255410)Lex>
- Eef1a2 (eukaryotic translation elongation factor 1 alpha 2): Eef1a2<wst>/Eef1a2<wst> PMID:9756641
- Fas (Fas cell surface death receptor): Fas<lpr>/Fas<lpr> PMID:309911
- Fbxo7 (F-box protein 7): Fbxo7<tm1a(EUCOMM)Wtsi>/Fbxo7<tm1a(EUCOMM)Wtsi> PMID:30840666
- Fen1 (flap structure specific endonuclease 1): Fen1<tm1Rak>/Fen1<+> PMID:12119409
- Fgf23 (fibroblast growth factor 23): Fgf23<tm1Tyam>/Fgf23<tm1Tyam> PMID:14966565
- Fzd9 (frizzled class receptor 9): Fzd9<tm1Uta>/Fzd9<tm1Uta> PMID:15572594
- Gimap5 (GTPase, IMAP family member 5): Gimap5<m1Btlr>/Gimap5<m1Btlr> PMID:20190135
- Glra1 (glycine receptor, alpha 1 subunit): Glra1<nmf11>/Glra1<nmf11>
- Hr (Hr, lysine demethylase and nuclear receptor corepressor): Hr<rhsl>/Hr<rhsl> PMID:15955095; Hr<rh>/Hr<rh> PMID:10536052
- Htra2 (HtrA serine peptidase 2): Htra2<tm1.2Hohj>/Htra2<tm1.2Hohj> PMID:25531304
- Hydin (HYDIN, axonemal central pair apparatus protein): Hydin<hyrh>/Hydin<hyrh>
- Ifng (interferon gamma): Ifng<tm1.1Hayg>/Ifng<tm1.1Hayg> PMID:25342713
- Kitl (kit ligand): Kitl<Sl>/Kitl<Sl-d> PMID:319242
- Kl (klotho): Kl<kl>/Kl<kl> PMID:9363890
- Lck (lck proto-oncogene, Src family tyrosine kinase): Lck<tm1Mak>/Lck<tm1Mak> PMID:1579166; Lck<m1Btlr>/Lck<m1Btlr>
- Lmna (lamin A): Lmna<tm1Stw>/Lmna<tm1Stw> PMID:10579712
- Nfkb2 (nuclear factor of kappa light polypeptide gene enhancer in B cells 2, p49/p100): Nfkb2<tm1Brv>/Nfkb2<tm1Brv> PMID:9314550
- Nfkbia (nuclear factor of kappa light polypeptide gene enhancer in B cells inhibitor, alpha): Nfkbia<tm1Bal>/Nfkbia<tm1Bal> PMID:7590249; Nfkbia<tm1Fey>/Nfkbia<tm1Fey> PMID:11067893
- nmf356: nmf356/nmf356
- Parl (presenilin associated, rhomboid-like): Parl<tm1.1Bdes>/Parl<tm1.1Bdes> PMID:16839884; Parl<tm1.1Bdes>/Parl<tm1.1Bdes> PMID:30578322
- Ptpn2 (protein tyrosine phosphatase, non-receptor type 2): Ptpn2<tm1Mtr>/Ptpn2<tm1Mtr> PMID:22590589; Ptpn2<tm2.1Ttig>/Ptpn2<tm2.1Ttig> PMID:22590589
- Ptpn6 (protein tyrosine phosphatase, non-receptor type 6): Ptpn6<me>/Ptpn6<me> PMID:664185
- Relb (Relb proto-oncogene, NFKB subunit): Relb<tm1Brv>/Relb<tm1Brv> PMID:7834753
- Rora (RAR-related orphan receptor alpha): Rora<sg>/Rora<sg> PMID:1565842
- Rrm2b (ribonucleotide reductase M2 B (TP53 inducible)): Rrm2b<Gt(OST85254)Lex>/Rrm2b<Gt(OST85254)Lex> PMID:15723268
- sevr: sevr/sevr
- skp: skp/skp
- Socs1 (suppressor of cytokine signaling 1): Socs1<tm1Kish>/Socs1<tm1Kish> PMID:11371356; Socs1<tm2Wehi>/Socs1<tm2Wehi> PMID:11606785
- Stk36 (serine/threonine kinase 36): Stk36<tm1Fjs>/Stk36<tm1Fjs> PMID:16055717
- Stub1 (STIP1 homology and U-Box containing protein 1): Stub1<tm1Cpat>/Stub1<tm1Cpat> PMID:14532117
- Tcirg1 (T cell, immune regulator 1, ATPase, H+ transporting, lysosomal V0 protein A3): Tcirg1<tm1Utku>/Tcirg1<tm1Utku> PMID:15294947
- Tdp2 (tyrosyl-DNA phosphodiesterase 2): Tdp2<tm1.1Huy>/Tdp2<tm1.1Huy> PMID:23505375
- Tle4 (transducin-like enhancer of split 4): Tle4<tm1.2Dasw>/Tle4<tm1.2Dasw> PMID:25153823
- Tomm5 (translocase of outer mitochondrial membrane 5): Tomm5<Gt(OST44663)Lex>/Tomm5<Gt(OST44663)Lex> PMID:22688586
- Tpp2 (tripeptidyl peptidase II): Tpp2<tm1.1Gnie>/Tpp2<tm1.1Gnie> PMID:18362329
- Traf2 (TNF receptor-associated factor 2): Traf2<tm1Mak>/Traf2<tm1Mak> PMID:9390694
- Traf6 (TNF receptor-associated factor 6): Traf6<tm1Ywc>/Traf6<tm1Ywc> PMID:14499111
- Twist2 (twist basic helix-loop-helix transcription factor 2): Twist2<tm1(cre)Dor>/Twist2<tm1(cre)Dor> PMID:12553906
- Twsg1 (twisted gastrulation BMP signaling modulator 1): Twsg1<tm1Nosa>/Twsg1<tm1Nosa> PMID:12665593

Further genes annotated to more specific terms (4):
Dnajc11 Csf1 Gnas Spta1
